Transcription factor: CAMTA2 (calmodulin binding transcription activator 2)
Species: Homo sapiens
Database: ChEA3, ARCHS4 co-expression library
Content: the 300 genes whose expression follows the factor's most closely across public RNA-seq samples

Co-expressed genes (300):
MAPK8IP3, PIP5K1C, PPP1R9B, CALM3, MINK1, PACSIN1, DGKZ, PHYHIP, DNM1, GRIN1, FAIM2, DLG4, TPPP, KIAA0513, ATP1A3, LYNX1, SYN1, CLSTN3, CPLX1, NRGN, SNCB, IQSEC2, CBX7, PRKAR1B, STX1B,
SLC17A7, TLE5, CIC, BRSK1, CPLX2, PKD1, SEPTIN5, TNK2, KLC2, KCNJ9, MAP3K10, DNAJB2, WBP2, SLC6A17, CLSTN1, NCDN, PSD, PPP1R12C, IQSEC1, ATXN7L3, CNTNAP1, CAMKK2, ABR, GAS7, TMEM151B,
LGI3, SNPH, LMTK1, IQSEC3, KIFC2, ZBTB47, SBF1, PI4KA, ASPNAT, TOM1L2, CAMK2A, NCS1, HCN2, GABRD, PLEKHM2, DDN, ABCA2, PNMA8B, CEND1, ATN1, SYNGR1, KCNAB2, FBXL16, WDTC1, SLC25A23,
GIT1, ITPK1, FBRS, ZMIZ2, NGEF, AGAP2, SLC12A5, GABBR1, KCNJ4, ACAP3, BTBD2, VAMP2, MAPRE3, GDI1, KIF1A, PITPNM1, PPP2R2C, REXO1, MAPK8IP1, LMTK3, FAM163B, KIF5A, LENG8, RPH3A, FBXO41,
KNDC1, MAP1A, SIRPA, MAPK8IP2, PRKACA, CA11, DMTN, RUNDC3A, RAB3A, NRXN2, ZER1, AP2A1, UNC5A, STXBP1, ADGRB2, EVI5L, PPP3R1, NEURL4, MTURN, NYAP1, SCAMP5, JPH3, PHF24, SLC8A2, CADM3,
IDS, HPCA, THRA, KCNC3, CASKIN1, TUBB4A, BCL2L2, CLIP3, KCNQ2, PPFIA4, SCN1B, NDRG4, SYP, ARF3, ARHGEF25, MAP7D1, CRTC1, ZBTB4, CAMK2B, GSK3A, SLC25A22, SYNGAP1, PANX2, HPCAL4, TAOK2,
MGAT5B, MTSS2, GRINA, PPFIA3, HAPLN4, ZNF865, ABHD17A, PNPLA6, DNAJC5, CAMKK1, DIRAS1, BSN, SGSM2, TESK1, GRK2, TOLLIP, PDZD4, ATP13A2, ADGRL1, MADD, CEP170B, SPTBN2, RIMS3, GNAO1, NPTXR,
PITPNM3, KCNT1, MLLT6, SKI, MEF2D, PPP2R5B, RAB6B, STMN3, ADD1, MIB2, ADAM11, ATP6V0C, KCNH3, PTK2B, TEF, CSNK1G2, CDH22, SCN2B, PLPPR2, TMEM259, PACS1, SCAF1, TTBK1, NDRG2, PPP6R1,
HDAC5, ULK1, DCTN1, DUSP8, FAM131B, B3GAT1, DAB2IP, RARA, JPH4, PALM, RAP1GAP, PRR12, LRRC4B, PINK1, RERE, SPTBN4, SYNPO, NSMF, SUN2, FAM219A, SH3GLB2, IGSF8, ZBTB7B, SYN2, RAB11FIP3,
TFE3, DENND4B, RUSC2, SPOCK2, ANAPC2, SBNO2, RBFOX1, PTPN23, CDIP1, PACS2, KCTD2, YPEL3, ZC3H7B, ADGRB1, SV2A, CDK5R2, MBP, SULT4A1, PDE2A, SORBS3, SH3BP5L, CHRM1, EFHD2, ZDHHC8, TP53INP2,
NFIX, EPB41L1, MLLT1, ATP2B3, PIANP, ARAP1, DLGAP3, NPTX1, ABTB1, PRRT2, UNC13A, GNB1, PHF1, ARHGEF11, CTIF, RHOBTB2, LRP3, SNRNP70, PRKCZ, ZNF646, APLP1, FMNL1, SHANK1, PRKCG, HRH3,
TMEM59L, CLIP2, KCNS1, TMEM63B, ARHGEF2, KCNA2, EHBP1L1, TMEM151A, GNAI2, SRCIN1, MGAT3, PAQR6, NFIC, PRRC2A, ARHGDIA, ZNF358, MPRIP, RAB11FIP5, LRTM2, MED25, KIF3C, DNM2, ABHD8, CDK18, DGCR2
